Ciliated epithelial cells, Stomach
Homo sapiens, ScType database

Tissue: Stomach

Expressed markers (15):
TSPAN19, TUBA4B, LDLRAD1, KIF19, CAPSL, ANKRD66, CFAP157, STOML3, DYDC2, FAM216B, C10orf67, LRRC71, AC013264.2, CFAP100, HOATZ
